Disease: otospondylomegaepiphyseal dysplasia, autosomal dominant
Species: Homo sapiens
Database: GenCC gene-disease validity submissions
Identifier: MONDO:0008490

Genes (1):
- COL11A2 (collagen type XI alpha 2 chain): moderate (autosomal dominant, Ambry Genetics); strong (autosomal dominant, Genomics England PanelApp); strong (autosomal dominant, Labcorp Genetics (formerly Invitae)) PMID:7859284 PMID:9506662; supportive (autosomal dominant, Orphanet); 1 more
